GeneRIF Biological Term Annotations
Organism: Homo sapiens
Source: Harmonizome
Statements describing functions of genes distilled from biomedical publications

## ccrp
Genes: DNAJC7, NR1I3

## neurobiologic
Genes: HS3ST2, HS3ST4

## treelike
Genes: MUC4, MUC5B

## thermotolerance
Any process that increases heat tolerance of an organism in response to high temperatures. (Gene Ontology, GO_0010286)
Genes: HSF1, HSPA1A, HSPB1, SRSF10, STAT1

## oac1
Genes: NANOG, POU5F1, SOX2, TET1

## mmp12dependent
Genes: ITGB6, MMP12

## tucan
Genes: CARD8, NLRP3

## fgf10fgf
Genes: FGF10, FGFR2

## blinkin
Genes: BUB1B, KNL1, NSL1

## distortions
Genes: OGG1, RDM1, RPA1, SOD1, XPA

## okl38
Genes: CGB5, OSGIN1, TP53

## ultrasonography
Genes: BRAF, MMP9, PAX2, PLA2G7, S100A9

## ifngammail17producing
Genes: IFNG, IL17A

## leptospira
Genes: CDH5, ELN, ITGAM, PLG

## grk4gamma
Genes: DRD3, GRK4

## associiated
Genes: BMP2, BMP4, SAXO1

## hnpff2
Genes: NPFF, NPFFR2

## caf1a
Genes: CNOT7, CNOT8

## unparalleled
Genes: HSPA5, IL24

## smcamscd146
Genes: AMOT, MCAM

## homedomain
Genes: CREB1, GSK3A, GSK3B, MEIS1

## g306e
Genes: CBL, CD38

## cck2rmediated
Genes: CCKBR, JAK2, PTGS2, STAT3

## antiaging
Genes: KL, SIRT1, SIRT3, SIRT6, TP53

## vegfendostatin
Genes: COL18A1, VEGFA

## queensland
Genes: ANKK1, DRD2

## pthrppth1r
Genes: PTH1R, PTHLH

## zrs
Genes: LMBR1, SHH

## invertebrates
Genes: EGFR, MCFD2, OFD1, TP53

## enamelysin
Genes: COL18A1, MMP20

